TORC2 signaling
Schizosaccharomyces pombe, Gene Ontology annotations

A series of intracellular molecular signals mediated by TORC2; TOR (rapamycin-insensitive companion of TOR) in complex with at least Rictor (regulatory-associated protein of TOR), or orthologs of, and other signaling components.

Identifier: GO:0038203
Synonyms: TORC2 signal transduction
Parent terms: is a TOR signaling
Aspect: biological process
Evidence codes: EXP inferred from experiment; IBA biological aspect of ancestor; IMP mutant phenotype; IPI physical interaction; NAS non-traceable author statement

Genes annotated directly (7):
- bit2 (HbrB family protein involved in TOR signaling Bit2): involved in, IBA
- tor1 (TORC2 serine/threonine protein kinase Tor1): involved in, IMP PMID:18235227; NAS PMID:22645648; IBA
- sin1 (MAP kinase-interacting protein Sin1): involved in, IMP PMID:18235227; NAS PMID:22645648; IMP PMID:28264193; IBA
- tor2 (TORC1 serine/threonine protein kinase Tor2): involved in, IBA
- bit61 (Protor homolog, Bit61): involved in, IPI with tor1 PMID:18076573; NAS PMID:22645648; IBA
- ste20 (target of rapamycin complex 2 subunit ste20): involved in, IMP PMID:18235227; NAS PMID:22645648; IBA
- wat1 (TOR complex subunit Wat1): involved in, NAS PMID:22645648; EXP PMID:29699848

Complexes and other annotated entities (1):
- TORC2 serine/threonine protein kinase complex: involved in, NAS PMID:22645648
